Organism: Homo sapiens
Source: Enrichr library Rummagene transcription factors
Set type: gene sets mined from supplementary tables of open-access papers
Resource: https://rummagene.com/

Genes (50):
- RAPGEF5 (Rap guanine nucleotide exchange factor 5)
- DNAH11 (dynein axonemal heavy chain 11)
- CRPPA (CDP-L-ribitol pyrophosphorylase A)
- OR2L13 (olfactory receptor family 2 subfamily L member 13)
- OR2M7 (olfactory receptor family 2 subfamily M member 7)
- PRPS1L1 (phosphoribosyl pyrophosphate synthetase 1 like 1)
- IGF2BP3 (insulin like growth factor 2 mRNA binding protein 3)
- OR14A16 (olfactory receptor family 14 subfamily A member 16)
- OSBPL3 (oxysterol binding protein like 3)
- SNX13 (sorting nexin 13)
- CDCA7L (cell division cycle associated 7 like)
- OR2W3 (olfactory receptor family 2 subfamily W member 3)
- DGKB (diacylglycerol kinase beta)
- IL6 (interleukin 6)
- TSPAN13 (tetraspanin 13)
- GPNMB (glycoprotein nmb)
- KLHL7 (kelch like family member 7)
- SP4 (Sp4 transcription factor)
- TMEM196 (transmembrane protein 196)
- STEAP1 (STEAP family member 1)
- BZW2 (basic leucine zipper and W2 domains 2)
- GSDME (gasdermin E)
- HDAC9 (histone deacetylase 9)
- STEAP1B (STEAP family member 1B)
- SP8 (Sp8 transcription factor)
- ITGB8 (integrin subunit beta 8)
- OR2M2 (olfactory receptor family 2 subfamily M member 2)
- NLRP3 (NLR family pyrin domain containing 3)
- CCDC126 (coiled-coil domain containing 126)
- LRRC72 (leucine rich repeat containing 72)
- POLR1F (RNA polymerase I subunit F)
- OR14A2 (olfactory receptor family 14 subfamily A member 2)
- MACC1 (MET transcriptional regulator MACC1)
- SOSTDC1 (sclerostin domain containing 1)
- TRA2A (transformer 2 alpha homolog)
- NUP42 (nucleoporin 42)
- TWIST1 (twist family bHLH transcription factor 1)
- AHR (aryl hydrocarbon receptor)
- OR14L1 (olfactory receptor family 14 subfamily L member 1)
- OR1C1 (olfactory receptor family 1 subfamily C member 1)
- ABCB5 (ATP binding cassette subfamily B member 5)
- OR2M5 (olfactory receptor family 2 subfamily M member 5)
- ZNF670 (zinc finger protein 670)
- STK31 (serine/threonine kinase 31)
- FERD3L (Fer3 like bHLH transcription factor)
- OR2M3 (olfactory receptor family 2 subfamily M member 3)
- TRIM58 (tripartite motif containing 58)
- ANKMY2 (ankyrin repeat and MYND domain containing 2)
- ZNF496 (zinc finger protein 496)
- MEOX2 (mesenchyme homeobox 2)

Gene list: PMC7825356-8844261.f3.docx-33-ZNF695 ZNF695
Study: PMC7825356
